Organism: Homo sapiens
Source: Human Phenotype Ontology gene annotations

Genes with this phenotype in their diseases (4):
- AICDA (activation induced cytidine deaminase): hyper-IgM syndrome type 2 (OMIM:605258)
- CD40 (CD40 molecule): hyper-IgM syndrome type 3 (OMIM:606843)
- CD40LG (CD40 ligand): hyper-IgM syndrome type 1 (OMIM:308230)
- UNG (uracil DNA glycosylase): hyper-IgM syndrome type 5 (OMIM:608106, 3/3)

Phenotype: Impaired Ig class switch recombination
An impairment of the class-switch recombination process that normally leads B lymphocytes to produce IgG, IgA, or IgE.
Identifier: HP:0002959
Synonyms: Impaired B-lymphocyte isotype switching
Parent terms: is a Abnormal B cell physiology
